Organism: Homo sapiens
Source: DisGeNET, all sources
Class: Disease or Syndrome

Score 0.1 to 0.3 (2):
- MUC1 (mucin 1, cell surface associated)
- UMOD (uromodulin)

Score below 0.1, mostly text-mined (11):
- REN (renin)
- HNF1B (HNF1 homeobox B)
- ACTN4 (actinin alpha 4)
- LAMB2 (laminin subunit beta 2)
- NPHS1 (NPHS1 adhesion molecule, nephrin)
- ACSM3 (acyl-CoA synthetase medium chain family member 3)
- NPHS2 (NPHS2 stomatin family member, podocin)
- MLYCD (malonyl-CoA decarboxylase)
- INVS (inversin)
- GGCT (gamma-glutamylcyclotransferase)
- CRELD2 (CRELD disulfide isomerase 2)

Disease: Autosomal dominant tubulointerstitial kidney disease
UMLS: C4511620
